# nuclear receptor activity (GO:0004879)

Organism: Rattus norvegicus
Source: miEAA, GO Annotations indirect mature

microRNAs (9):
- rno-miR-107-3p
- rno-miR-19b-3p
- rno-miR-27b-3p
- rno-miR-17-5p
- rno-miR-98-5p
- rno-miR-27a-5p
- rno-miR-27a-3p
- rno-miR-103-3p
- rno-miR-124-3p
